GO term: regulation of complement-dependent cytotoxicity
Species: Macaca mulatta
Database: Gene Ontology annotations
Description: Any process that modulates the frequency, rate or extent of complement-dependent cytotoxicity.
Identifier: GO:1903659
Parent terms: is a regulation of cell killing
Regulates: regulates complement-dependent cytotoxicity
Child terms with annotated genes: negative regulation of complement-dependent cytotoxicity (3)
Aspect: biological process
Evidence codes: IEA electronic annotation

Genes annotated directly (2):
- CR1L (complement C3b/C4b receptor 1 like): involved in, IEA
- CR1 (complement C3b/C4b receptor 1): involved in, IEA

Further genes annotated to more specific terms (3):
CLU, IL4, IL13
